# Cdc73

Organism: Mus musculus
Source: miEAA, TransmiR Transcription factors precursor

microRNAs (42):
- mmu-mir-101c
- mmu-mir-1190
- mmu-mir-1199
- mmu-mir-12193
- mmu-mir-139
- mmu-mir-1936
- mmu-mir-1947
- mmu-mir-195a
- mmu-mir-1962
- mmu-mir-1981
- mmu-mir-1983
- mmu-mir-2861
- mmu-mir-3960
- mmu-mir-3971
- mmu-mir-497a
- mmu-mir-5103
- mmu-mir-5112
- mmu-mir-5122
- mmu-mir-5620
- mmu-mir-6236
- mmu-mir-6409
- mmu-mir-6541
- mmu-mir-6546
- mmu-mir-688
- mmu-mir-6905
- mmu-mir-6907
- mmu-mir-6917
- mmu-mir-6956
- mmu-mir-6958
- mmu-mir-6966
- mmu-mir-6967-1
- mmu-mir-6967-2
- mmu-mir-6979
- mmu-mir-6999
- mmu-mir-7019
- mmu-mir-760
- mmu-mir-7653
- mmu-mir-8093
- mmu-mir-8098
- mmu-mir-8099-1
- mmu-mir-8105
- mmu-mir-8109
